# chemical compound accumulation: decreased (selenium atom)

Organism: Saccharomyces cerevisiae S288C
Source: Saccharomyces Genome Database phenotype annotations

Genes whose perturbation gives this phenotype (1):
- MET17 (bifunctional cysteine synthase/O-acetylhomoserine aminocarboxypropyltransferase MET17): null, classical genetics, dimethyl diselenide (300μM), >25-fold reduction in selenium levels of mutant cells treated with dimethyl diselenide relative to w PMID:33668124; null, classical genetics, glutathione acid (90μM) | methylseleninic (30μM), >25-fold reduction in selenium levels of mutant cells treated with dimethyl diselenide relative to w PMID:33668124

Parent terms: is a chemical compound accumulation: decreased
